Relations of Homo sapiens MAP9 in curated interaction databases, through Pathway Commons

MAP9 interacts with ACTB (BioGRID) [PMID 34079125]; AK2 (IntAct/BioGRID) [PMID 30021884]; AKR7L (BioGRID) [PMID 33961781]; ANAPC15 (BioGRID) [PMID 33961781]; ANKRD50 (BioGRID) [PMID 33961781]; ARHGEF2 (BioGRID) [PMID 29089450]; AURKB (BioGRID) [PMID 23443559]; C2CD6 (BioGRID) [PMID 33961781]; CAMSAP2 (BioGRID) [PMID 34079125]; CAPZB (BioGRID) [PMID 35271311]; CKAP2 (BioGRID) [PMID 33961781]; CSNK2A1 (BioGRID) [PMID 35271311]; DCTN1 (IntAct/BioGRID) [PMID 26638075, 34079125]; EHHADH (BioGRID) [PMID 33961781]; EMB (BioGRID) [PMID 33961781]; EP300 (BioGRID) [PMID 22672907]; EZH1 (BioGRID) [PMID 33961781]; FAM107B (BioGRID) [PMID 33961781]; GAGE2D (BioGRID) [PMID 33961781]; GAGE8 (BioGRID) [PMID 33961781]; GNL2 (BioGRID) [PMID 33961781]; GNPDA2 (BioGRID) [PMID 33961781]; H2AJ (BioGRID) [PMID 33961781]; IFI27L1 (BioGRID) [PMID 33961781]; IL13 (BioGRID) [PMID 33961781].
MAP9 interacts with JPH3 (BioGRID) [PMID 33961781]; KIF2A (BioGRID) [PMID 34079125]; LBH (BioGRID) [PMID 33961781]; LCA5 (IntAct/BioGRID) [PMID 26638075]; LINC02910 (BioGRID) [PMID 33961781]; MAPRE1 (BioGRID) [PMID 34079125]; MAPRE3 (BioGRID) [PMID 34079125]; NDC80 (BioGRID) [PMID 33961781]; NEURL4 (IntAct) [PMID 29426014]; PEA15 (BioGRID) [PMID 33961781]; PFN1 (BioGRID) [PMID 34079125]; PSENEN (BioGRID) [PMID 33961781]; RPL10A (IntAct/BioGRID) [PMID 30021884]; SERF2 (BioGRID) [PMID 33961781]; SH3KBP1 (BioGRID) [PMID 15090612]; SPICE1 (IntAct/BioGRID) [PMID 26638075]; TAS2R42 (BioGRID) [PMID 33961781]; TP53 (BioGRID) [PMID 22672907]; TPR (IntAct/BioGRID) [PMID 30021884]; TRIM36 (BioGRID) [PMID 34079125]; TUBA8 (BioGRID) [PMID 33961781]; UBE2O (BioGRID) [PMID 36273042]; ZNF677 (BioGRID) [PMID 33961781].